Curated Gene Ontology annotations of one organism
Evidence codes: ISS sequence or structural similarity

mitochondrial inner membrane (cellular component, GO:0005743)
- MT-CYB (Cytochrome b): located in, ISS

Organism: Perognathus flavescens apache
